Gene list: progesterone-receptor negative breast cancer
Species: Homo sapiens
Database: Harmonizome dataset DISEASES Text-mining Gene-Disease Association Evidence Scores
Set type: disease
Association: gene-disease associations from automated text-mining of biomedical literature
Measurement: association by text-mining

Genes (18):
RNF146, COX11, SLC4A7, RAD51B, ESR1, TOX3, LSP1, MAP3K1, PGR, RCC1, NOTCH2, NOTCH2NLA, DPYD, COL1A1, HMGCR, FGFR2, IGFBP3, CASP8
